Organism: Homo sapiens
Source: Harmonizome dataset GO Biological Process Annotations 2023
Set type: biological process
Association: gene-biological process associations from curated gene annotations
Measurement: association by literature curation

Genes (11):
LGALS3, FCGR2B, HLA-B, LGALS9, LILRB2, LILRB1, LGALS1, HMGB1, HLA-G, AGER, TMEM176B

Set: regulation of dendritic cell differentiation
Any process that modulates the frequency, rate or extent of dendritic cell differentiation. (Gene Ontology, GO_2001198)
Link: http://amigo.geneontology.org/amigo/term/GO_2001198
